regulation of heterochromatin formation
Canis lupus familiaris, Gene Ontology annotations

Any process that modulates the frequency, rate, extent or location of heterochromatin formation.

Identifier: GO:0031445
Synonyms: regulation of heterochromatin assembly
Parent terms: is a regulation of gene expression; is a regulation of heterochromatin organization
Regulates: regulates heterochromatin formation
Child terms with annotated genes: regulation of regulatory ncRNA-mediated heterochromatin formation (2); negative regulation of heterochromatin formation (6); positive regulation of heterochromatin formation (2); regulation of rDNA heterochromatin formation (1)
Aspect: biological process
Evidence codes: IEA electronic annotation

Genes annotated directly (1):
- BAZ1A (bromodomain adjacent to zinc finger domain 1A): involved in, IEA

Further genes annotated to more specific terms (8):
- CDK2 (cyclin dependent kinase 2)
- DNMT3L (DNA methyltransferase 3 like)
- DYRK1A (dual specificity tyrosine phosphorylation regulated kinase 1A)
- ERI1 (exoribonuclease 1)
- ERI2 (ERI1 exoribonuclease family member 2)
- KMT2A (lysine methyltransferase 2A)
- PHF2 (PHD finger protein 2)
- TPR (translocated promoter region, nuclear basket protein)
